# hormone catabolic process

Organism: Macaca mulatta
Source: Gene Ontology annotations
Aspect: biological process
Evidence codes: IBA biological aspect of ancestor; IEA electronic annotation

The chemical reactions and pathways resulting in the breakdown of any hormone, naturally occurring substances secreted by specialized cells that affects the metabolism or behavior of other cells possessing functional receptors for the hormone.

Genes annotated directly (1):
- IDE (insulin degrading enzyme): involved in, IBA; IEA

Genes annotated directly: involved in, IEA (4):
CPA4, ACE, MME, ECE1

Further genes annotated to more specific terms (5):
- CYP19A1 (cytochrome P450 family 19 subfamily A member 1)
- DIO1 (iodothyronine deiodinase 1)
- SPP1 (secreted phosphoprotein 1)
- SULT1E1 (sulfotransferase family 1E member 1)
- HSD17B11 (hydroxysteroid 17-beta dehydrogenase 11)

Identifier: GO:0042447
Synonyms: hormone breakdown; hormone catabolism; hormone degradation
Parent terms: is a catabolic process; is a hormone metabolic process
Child terms with annotated genes: androgen catabolic process (3); estrogen catabolic process (1); calcitonin catabolic process (1); thyroid hormone catabolic process (1)
